Organism: Homo sapiens
Source: Harmonizome dataset COSMIC Cell Line Gene Mutation Profiles
Set type: cell line
Association: gene-cell line associations by mutation of gene in cell line
Measurement: gene mutation by data aggregation

Genes (485):
A2ML1, ABCA13, ABCA8, ABCC2, ABCC5, ABCD1, ABHD14A, ACE, ACOT9, ACSL1, ACTL6B, ADAMTS12, ADAMTSL3, ADCY8, ADGRA2, ADGRG4, AHCYL2, AHNAK, AIF1L, AKAP1, AKR1C4, ALDH1A1, ALG1L1P, AMD1, ANKRD24,
ANKRD30BL, ANKRD36, ANKRD7, APC2, APLP1, APOA5, APOBEC4, APOBR, ARFGEF2, ARFGEF3, ARID1A, ARPP21, ATP1A2, ATP2A3, BAHCC1, BDKRB2, BEST3, BNC1, BPHL, BRCA1, BTBD8, C3, C7, CA1, CABP5,
CACNA1A, CACNA1C, CACNA2D4, CAGE1, CALCOCO1, CALD1, CALML4, CASKIN2, CATSPER4, CCAR1, CCDC134, CCDC14, CCDC144A, CCDC57, CCDC6, CCDC78, CCDC88A, CCNG2, CCT8L2, CD40LG, CD72, CD99L2, CDADC1, CDCA7L, CDCP2,
CDH23, CDH24, CDK5RAP1, CELF2, CELSR2, CEP170, CEP170B, CEP290, CHCHD5, CHD5, CHML, CLDN17, CLDN9, CLRN1, CLSTN2, CNOT9, COL4A6, COL5A3, COL6A2, COQ10A, CPLX3, CR1L, CRP, CRYBB3, CSAD,
CSDE1, CTC1, CUBN, CWF19L2, CYP21A2, CYP4A22, DAGLB, DCTN1, DDAH1, DDX12P, DDX53, DENND4A, DENND4C, DGAT2L6, DIAPH1, DICER1, DLAT, DLL4, DNAAF3, DNAH1, DNAH3, DNAH6, DNAH8, DNAH9, DNAJB1,
DOCK2, DOCK8, DOCK9, DPYSL2, DRD2, DSC3, DUOX2, DUXA, DVL2, DYRK4, ECI2, ECPAS, EHMT2, EIF2B3, EIF3G, ELAC2, ELFN1, ELMOD1, EMC3, ENPP1, EVC2, EXO1, FAM13C, FAM47C, FANCM,
FAR2, FASN, FAT1, FAT3, FBN1, FBN3, FBP1, FGF11, FLT4, FOSL1, FOXJ2, FOXO4, FRMD6, FRMPD4, GAK, GATA1, GBX2, GIPR, GLIPR1L2, GNE, GPATCH8, GPBAR1, GPC6, GPRC5A, H3C2,
HARBI1, HAVCR2, HCRTR2, HERC1, HIC2, HIVEP2, HLA-C, HNRNPA2B1, HOMEZ, HOOK2, HSPA12A, HSPG2, HTR3A, HUNK, HYDIN, ICAM2, IFI27L2, IGF2R, IGSF3, IGSF8, IL16, INHBA, IQCE, ITGA2B, ITGB4,
ITSN1, JAG2, KANK2, KCNH6, KCNMB3, KCNV1, KCTD20, KDM4B, KDM5B, KDM6A, KIAA1210, KIDINS220, KIF1A, KIF20B, KIF4B, KIFAP3, KIRREL1, KLHL30, KMT2A, KMT2E, KRT71, KRTAP15-1, KRTAP22-2, KRTAP29-1, KRTAP5-5,
L2HGDH, L3MBTL3, L3MBTL4, LAMB4, LDLR, LGMN, LILRA1, LILRA3, LILRA4, LIN7B, LINC00583, LIPF, LONP1, LRIG3, LRP1, LRP1B, LRP5, LRRC69, MAEA, MANBA, MAP1A, MAT1A, MATN2, MAZ, MBOAT1,
MBTPS1, MCCC1, MCF2L, MFAP3L, MIOX, MPHOSPH10, MRPL38, MS4A3, MTFMT, MTMR9, MTPAP, MTRF1, MUC12, MUC21, MUC6, MVD, MYH2, MYH7B, MYLK, MYPN, N4BP2L1, NAGPA, NBPF3, NCAPD2, NEBL,
NECAP1, NEK10, NFKBIL1, NKTR, NLGN1, NLRP13, NLRP14, NLRP5, NOTCH3, NPAT, NRAP, NRIP3, NSD1, NUP85, NUP88, NXPH2, OAS3, OBSCN, OR10A3, OR10G9, OR2D3, OR51D1, OR56A4, P2RX4, PARPBP,
PARVA, PASD1, PBRM1, PCDH15, PCDHB15, PCLO, PCNX2, PHF1, PHF24, PHKG1, PHYKPL, PIGK, PIGZ, PIK3C2G, PIK3R5, PKD2L1, PKDREJ, PKN1, PLD4, PLEKHA5, PLEKHM3, PLK1, PLXNA1, PLXNA4, PLXND1,
PML, PNKP, POMT1, POR, PRAMEF1, PRAMEF11, PRC1, PRDX3, PREX1, PRKDC, PROC, PRUNE2, PSMC2, PSMF1, PTF1A, PTPRCAP, PTPRE, PUM1, PXK, PZP, QTGAL, RAB10, RAB4A, RAPGEF1, RAVER2,
RBL1, RBP3, REST, RFX2, RGS8, RNASE13, RNF150, RNF38, RP1L1, RUSC2, RYR1, SAAL1, SACK1C, SAGE1, SAMD14, SAMD4B, SASS6, SCG2, SCN11A, SCN1B, SCN7A, SCUBE2, SEC31A, SEMA7A, SERPINA9,
SERPINB9, SETX, SF3B2, SH2D4A, SHPRH, SIK3, SIT1, SKAP1, SLC11A1, SLC12A7, SLC17A5, SLC22A25, SLC22A6, SLC24A4, SLC27A3, SLC34A2, SLC34A3, SLC44A3, SLC4A8, SLC52A1, SLC60A1, SLC9A9, SLITRK6, SMC4, SMG6,
SMS, SOS2, SPAG16, SPRR3, SRCAP, SRGAP3, SRPX2, SRRM4, SSTR5, STIM1, SYT12, SYT15, TAAR8, TAB3, TBC1D21, TENT2, TENT5D, TEX11, TGS1, THAP4, TIMELESS, TJP3, TMEM59L, TMIGD1, TMPRSS11B,
TNS3, TP63, TP73, TRADD, TRIM16, TRIM62, TRIM64B, TRPM2, TSEN34, TSHZ3, TSPAN32, TSSC4, TTC21A, TTC23, TTC28, TTC39B, TTLL4, TTN, TTYH3, TULP4, UBA1, UBAC2, UBR4, UCP2, ULK1,
URB2, USP36, VCPKMT, VPS18, VPS50, WDR55, WDR72, WRN, WWOX, XAB2, XYLT1, YEATS2, YIPF5, YY1AP1, ZBTB35, ZBTB40, ZC3H14, ZMIZ2, ZNF107, ZNF234, ZNF239, ZNF300, ZNF385D, ZNF407, ZNF423,
ZNF462, ZNF605, ZNF655, ZNF660, ZNF710, ZNF808, ZNF831, ZNF91, ZP4, ZSCAN5A

Gene set: LC4-1
B-precursor acute lymphoblastic leukemia cell line. (BRENDA Tissue and Enzyme Source Ontology, BTO_0004945)
